Organism: Candida albicans SC5314
Source: Candida Genome Database phenotype annotations

Genes whose perturbation gives this phenotype (2):
- EFG1 (KilA-N domain-containing central transcriptional regulator EFG1): null, homozygous diploid, classical genetics PMID:12374745
- PCL5 (Pcl5p): null, homozygous diploid, classical genetics PMID:15701793

Phenotype: resistance to chemicals: increased (3-aminotriazole)
Parent terms: is a resistance to chemicals: increased
